Organism: Rattus norvegicus
Source: Rat Genome Database, Mammalian Phenotype annotations

Genes whose perturbation gives this phenotype (3):
- Kiss1 (KiSS-1 metastasis-suppressor): PMID:25582792
- Esr2 (estrogen receptor 2): PMID:28520870
- Wwox (WW domain-containing oxidoreductase): PMID:18676360

Phenotype: decreased circulating luteinizing hormone level
lower than normal levels in the bloodstream of LH, the hormone that regulates steroid production by the interstitial cells of the testis and the ovary
Identifier: MP:0002773
Synonyms: decreased circulating luteinising hormone level; reduced circulating luteinising hormone level; reduced circulating luteinizing hormone level
Parent terms: is a decreased circulating gonadotropin level; is a decreased circulating pituitary hormone level; is a decreased luteinizing hormone level
